Curated Gene Ontology annotations of one organism
Evidence codes: IDA direct assay; IEP expression pattern; ISS sequence or structural similarity

cytochrome-c oxidase activity (molecular function, GO:0004129)
- COX1 (Cytochrome c oxidase subunit 1): enables, ISS

pheophorbidase activity (molecular function, GO:0035560)
- PPD (Pheophorbidase): enables, IDA PMID:18846292

protein homodimerization activity (molecular function, GO:0042803)
- PPD: enables, IDA PMID:16384908

mitochondrial inner membrane (cellular component, GO:0005743)
- COX1: located in, ISS

chlorophyll a catabolic process (biological process, GO:0033310)
- PPD: involved in, IDA PMID:16384908

leaf senescence (biological process, GO:0010150)
- PPD: involved in, IEP PMID:16384908

Organism: Raphanus sativus
